Organism: Homo sapiens
Source: Enrichr library Rare Diseases AutoRIF ARCHS4 Predictions
Set type: genes associated with a disease
Resource: https://amp.pharm.mssm.edu/geneshot/

Genes (200):
GLUD1, ABCA2, PLXNB3, MAP4, EPB41L3, ALDH4A1, ABR, CAMTA2, TMBIM1, DVL1, MAP7D1, GRINA, GNB1, OGDH, BCL2L2, ZBTB47, LYNX1, ACO2, ABL1, DVL3, MAP3K10, PRNP, COBL, PHLDB1, ZDHHC5,
PC, GAA, DKK3, CTNNA1, CNOT12, EIF4G1, GNL1, NFIX, ARHGEF10L, CD81, TSPAN9, PIP5K1C, SORT1, SPTAN1, NDST1, MAFG, CHMP4B, DLG4, NOMO1, SKI, PPP2R5B, NDRG2, ZSWIM8, GABARAPL1, INTS1,
PDXK, MPRIP, ANKRD52, TPPP, CSRP1, ATN1, PLXNA1, PPP3R1, KLC2, CIC, TBC1D9B, ATXN7L3, MYO1C, PXDC1, PPARD, SUPT6H, TNS3, TJP2, TMEM63B, SCAF1, SPTBN1, SLC39A7, SLC12A4, HCN2, DNAJC5,
DCTN1, TP53INP2, APP, TMEM184B, NEURL4, GDI1, THRA, RUSC2, SIRPA, NCS1, TIMP2, BCAR1, MRAS, PRKACA, AGAP3, MTSS2, CDC42BPB, RRBP1, CTIF, ILRUN, CAPNS1, HDLBP, KDM5C, SREBF2, RAB35,
ADD1, MEGF8, TRIO, RALGDS, FLII, TOM1L2, TFE3, INF2, NFE2L1, CLPTM1, ARHGAP35, PLD3, PRRC2A, FAM168A, LAMP1, ERF, SEC61A1, CLUH, KIF1C, CLSTN3, TOLLIP, NIBAN2, PTPA, EPAS1, NACC2,
NOMO2, MAPRE3, PTPN23, GPC1, CENPB, LAMB2, NUCB1, TPCN1, TNPO2, SBF1, PPP1R12C, MAP1A, UPF1, CEP170B, RAB11FIP5, ARHGEF11, PLEKHM2, ZCCHC24, SPSB1, ZER1, ACAP3, SLC4A2, MAPK8IP1, ARHGEF25, GIT1,
NCOR2, ATG9A, LRP1, ITPK1, AGPAT3, MFN2, GBF1, MINK1, MAPK8IP3, SDF4, GAS7, TTYH3, GPR107, IGSF8, AKT1S1, CALM3, MAPKAPK2, TAOK2, ARHGEF17, AP3D1, TEF, ATRN, AKT1, SH3PXD2A, PI4KA,
ARL8A, PKD1, PNPLA6, LSS, ATP2A2, PLXNB2, SQSTM1, PFKFB3, SMG5, BAG6, YWHAG, DAB2IP, WBP2, PHRF1, NOP9, BOK, FAM168B, CLIP2, DYNC1H1, ZC3H7B, TOM1, MGAT4B, RAB5B, DAPK3, DNAJB2

Set: Sensory neuropathy type 1
